positive regulation of locomotion (GO:0040017)
Caenorhabditis elegans, WormEnrichr library GO Biological Process AutoRIF Predicted zscore

Set type: genes predicted for the term from their co-expression with genes already linked to it

Genes (200):
gbb-2, madd-4, kin-2, aex-3, B0198.3, unc-79, cdk-14, bam-2, unc-36, dep-1, zyx-1, nhr-1, pde-4, qui-1, klc-2, bar-1, unc-80, plx-2, slo-2, unc-68, olrn-1, prmn-1, nhr-41, ncs-2, camt-1,
pitp-1, dgk-1, unc-49, rgs-6, C34F6.10, hif-1, deb-1, cdka-1, unc-43, mec-1, exc-7, ccb-1, unc-58, F45D3.2, Y43F4A.1, shn-1, unc-53, sipa-1, nrx-1, egl-8, unc-2, gbb-1, eps-8, F14B8.5, acy-1,
jnk-1, clip-1, eff-1, dlk-1, let-756, gfrl-1, tom-1, cest-19, hum-6, unc-7, Y64G10A.7, kin-29, ilcr-1, exc-5, F54G2.1, egl-15, unc-1, dre-1, egl-19, nep-2, bug-1, unc-73, cdh-1, uig-1, klp-4,
zoo-1, ZK265.7, DH11.5, pat-2, nlg-1, tpa-1, K05F1.6, unc-10, nep-11, unc-103, T12A7.2, hlb-1, vab-19, F10E7.9, ptp-1, F28E10.1, apa-2, mgl-2, lec-3, syg-1, gpa-7, atgp-1, rrc-1, tax-6, sad-1,
K09F5.6, lin-2, lev-10, zfh-2, hda-4, slo-1, oac-46, spv-1, pde-1, blmp-1, abts-3, rpy-1, seb-3, unc-64, syd-1, F21D12.3, egl-10, ceh-18, cpna-5, tsp-14, rig-6, hlh-30, plc-1, dyc-1, fln-2,
wdr-62, C26D10.6, unc-83, unc-41, H11E01.3, unc-9, daf-5, lron-3, gly-6, egl-44, F54E4.3, F32B5.7, dop-5, cfi-1, soc-2, sem-4, rhgf-1, unc-82, unc-14, kcc-2, egl-30, frm-3, ZC190.4, kin-1, C34C12.6,
lgc-39, C11E4.6, T28D6.4, tmc-1, ncx-2, clc-8, ptl-1, myrf-1, sorb-1, mpz-1, dyn-1, zag-1, dmsr-8, nep-21, jph-1, dnbp-1, lim-9, rbf-1, ptp-3, egl-2, mrp-1, rig-3, pdfr-1, H10E21.5, unc-18,
fmil-1, pde-6, gei-1, mfsd-6, kvs-5, acy-3, tmem-24, mig-39, jip-1, saeg-1, T13H5.1, T23F2.2, lin-14, pan-1, nlp-14, unc-44, unc-104, tns-1, F43B10.1, ace-2, inx-1, ida-1, unc-13, F07A11.4, marc-5
